# abnormal establishment of apical/basal cell polarity

Organism: Xenopus laevis
Source: Xenbase phenotype annotations

Abnormal establishment of apical/basal cell polarity.

Genes whose perturbation gives this phenotype (2):
- sfrp5.L (secreted frizzled-related protein 5 L homeolog): morpholino injection PMID:18981481
- sfrp5.S (secreted frizzled-related protein 5 S homeolog): morpholino injection PMID:18981481

Identifier: XPO:0131710
